Gene list: PMC9794594-DataSheet 1.xlsx-ST12-Unnamed 1 KLF6
Species: Homo sapiens
Database: Enrichr library Rummagene transcription factors
Study: PMC9794594
Set type: gene sets mined from supplementary tables of open-access papers
Resource: https://rummagene.com/

Genes (1937):
CXCR4, MAP2K6, HLA-DRB1, FZD1, LLGL2, ASAP1, DKK1, PALS1, SIGLECL1, ARAP1, CSNK1G1, ARSA, AGAP1, BMP6, RBX1, GAPDH, WAS, CASK, ADH1B, CD36, MARCKSL1, VPS37B, SFRP4, PRKCB, DAB2,
MAP2K1, PLCG1, DSG2, TPP1, MARCKS, PLA2G2D, PLA2G1B, MYL7, GLA, ANAPC11, LAMC2, ACVR1C, CACNB1, TAB1, INHBA, AP1S3, CD8A, CAV1, PRKCD, HEXA, CDC26, CHST3, GADD45G, FZD7, NRXN1,
DRD2, RASSF1, MME, TRAF5, GGA2, B3GAT2, RNF103-CHMP3, CBLB, PPP3R2, IRAK4, TUBA4A, MYBPC3, CTSF, CDKN1A, HIF1A, XYLT1, IFNA6, SMAD1, CD80, ALDH2, PLA2G4E, NAPSA, CTTN, YES1, ARHGAP5,
BDKRB2, NCOA4, VPS37D, GGA1, PPP1CA, IL10RB, SOS1, ATP6AP1, CD70, CACNG3, CSH2, DIAPH2, FZD3, CD1D, CYFIP2, SORT1, CKS1B, ITGA7, TNNI3, RAPGEF4, SELPLG, PRKCZ, LDHC, MOS, BMP8A,
IL9, NFKBIA, CLDN2, HLA-DQB2, CCL2, MAP3K2, EP300, CCL20, CDH1, IFNL1, IQSEC1, LMNA, KIT, CYP4A22, OSMR, MAP3K12, CACNG2, NRP1, EFNA2, STAT3, ITGA4, IL23R, FHIT, RDX, FCGR2A,
DPYSL5, PDGFC, HSPA1A, ENO3, ITGA2B, CD8B, PF4V1, COL11A1, COL4A2, LIF, PDE3A, LIMK2, ACVR1, XCL2, AP4E1, BRK1, ACTG2, PDPK2P, JAM2, CHPF2, STAT5B, GNS, IGF1, TJP3, MAP3K20,
EPOR, ARPC5L, IL7, VAV1, NPC2, LDLR, PPP2R2A, SP1, NTF3, EMD, DNM1L, SKP2, IL4R, SH3GLB1, RAPGEF2, PLA2G4D, CTNND1, CACNA1F, ITGB8, CSGALNACT2, FST, IFNA4, COL4A1, CLDN18, WWP1,
DAPK2, LAMP1, MAPK8, CACNA1A, ID3, WNT8B, SH3GL3, CLDN20, ABLIM3, DNM1, PPP3CA, SLC2A1, CACNB3, CLDN1, CUL1, TCF7L1, NCF1, RAD51, EPHA3, ATP6V0A1, UNC5B, STK3, SLIT3, VCAM1, RHOH,
MEF2C, BCL2L1, BIRC5, CXCL10, CD33, STAT1, EHD3, PPP3CB, KCNMB3, PFKP, MRAS, NF1, MAP3K5, CAMK2G, ACAP2, GNAI3, CSGALNACT1, CD19, CR2, AP2A2, ZBTB16, LTBR, TIAM2, RALBP1, TGFB2,
TNFRSF12A, CALCRL, DSC2, SRC, STAM2, CDC42, RAP1BL, TNFRSF10D, WNT2B, SGCA, AKT2, CCL4, LEP, CYCS, VCAN, ARPC5, PPARD, MCOLN1, MVB12A, ITGAM, TYMP, ALDH7A1, TNFRSF1B, TYRP1, ACTA2,
MYLK, TNXA, CLDN6, SDC4, PFN2, CCR1, WNT4, RXRA, IGF1R, DIAPH1, IL3, EPB41, IL23A, FLCN, GRB2, CCL19, ARHGAP35, TLN1, CCR6, NFKB2, FCGR1A, TPI1, VPS4A, CD6, MYL6B,
CTNS, FGF20, IFNA10, NODAL, PIP4K2C, MAP3K11, ANAPC13, RAP1A, FZD8, NCKAP1, PIK3CA, NCF1C, CCDC6, CXCL14, MAD2L2, PORCN, CSF3R, CX3CR1, RRAS2, CACNA2D1, HTR2A, PGAM1, PRL, MYH7B, CYP4A11,
IL15RA, TRAF1, CCNB1, CDC25A, FBXW11, PLEKHO2, CHSY1, HMMR, GP1BB, FLNC, FARP2, IL17RA, IL20RA, ADRB3, PDGFD, SMO, PPP2CA, TAOK2, VEGFB, CCL8, TNFSF11, IL10RA, F11R, NCKAP1L, CHP1,
GRM5, ADCY9, SIAH1, KCNMB1, GNG12, CCNE1, CD276, NRG3, CSK, CNTN1, FN1, EPHB4, NR4A1, PPP5C, CALM2, FGF14, WNT9A, ADORA2A, E2F5, PTGS2, ADCY2, BID, ANAPC1, PTPRC, STAM,
ARRB1, WNT16, GADD45B, MVB12B, FGF7, PPP1CB, NRG1, CAV3, SUFU, GALM, PIAS3, SYMPK, TFRC, GLB1, CTLA4, PIP5K1B, MYH4, LAMTOR3, MAX, JAK1, ERBB2, PIP4K2B, SMAD4, CD274, PRKCQ,
NRXN3, CLDN9, EPHA7, ACP5, CCR3, HHIP, PGR, HLA-DQA1, CDKN1B, GNAQ, MSH2, MAPKAPK2, EFNB3, CREB3L4, PPP2R5C, CTSA, MAP4K3, VPS25, TNFSF9, FGF21, BIRC2, SENP2, CHMP2A, CDK6, VEGFC,
FGFR2, GAB2, TNFSF4, SHC1, SIGLEC24P, MYLK3, FLT1, SMAD2, ATP2A2, CCL22, GGA3, SH2D2A, CACNA1G, CTSS, DKK2, TUBA1B, ARNT2, DNASE2, EPAS1, MAPK9, CCL17, CD38, LAMC3, VPS4B, MYH7,
IHH, TNFRSF10C, AGA, CREB5, HLA-DQA2, IL12B, CD28, NFATC2, CCNB3, WNT10B, CEBPA, TNFRSF1A, ASAP2, TNFSF15, NLGN4X, CCNA1, TPR, SEMA3G, CDC27, CSF2, DAAM2, AKT3, PPP1R12B, IL6, EPHB1,
PPARG, ITGB1, TGFA, IL12RB2, BAIAP2, AKR1A1, TBL1Y, CACNG1, CD44, COL1A2, AXIN1, CTSO, EPHB2, MYH11, MYH1, PAK1, RAC1, ACSS2, BMPR1B, SEMA7A, PRICKLE2, ACVRL1, TLR4, EXOC4, CCR9,
BIRC3, PDHA2, NEDD4L, PIK3R1, NGFR, TP53, SEMA6D, GIT1, CADM3, COL6A2, CHMP6, PIP5K1A, ZFYVE9, YBX3, CHPF, IFNAR1, PIP4K2A, LGMN, ICAM2, WNT5A, TFDP3, EGFR, MITF, PKP2, PTPN7,
SOS2, CALD1, KCNMA1, F2R, CNTF, RAB11FIP1, CTSV, AVPR1B, CXCL2, EDNRA, AP1S1, ADORA2B, GUCY1A2, B3GALT6, PLA2G4B, DUSP6, HLA-DOA, LIPA, SCARB2, PRKG1, CPEB1, CD59, ITGA1, AP2B1, FH,
ANAPC2, MAPK14, SPHK1, VPS37C, MAP2K3, GNPTAB, ANAPC7, CD7, CCR10, B3GAT1, IFNG, GAA, WNT2, PAK6, HSP90B2P, LDHA, CCL23, SKP1, CDKN2B, ACTB, GBA1, COL5A2, FGF18, MKNK1, SEMA5B,
FGF19, ICAM1, EPB41L1, IL11, PTEN, CSF1R, DNAJC6, ARHGEF12, CSNK2A3, FZD9, WASL, LDHAL6A, COL5A3, TAOK1, TGFB3, FBP1, DAPK3, CXCL5, GNAI1, IFNA8, IFNB1, TUBA1C, TNNC1, RARA, AP1M2,
RALA, ZIC2, CD3G, TCF7, BIRC8, TNFRSF14, ATP6V0D2, PRKAG1, PDGFRA, IFNE, PRKY, SEMA4A, PDGFB, SIGLEC6, APC, FCGR1BP, CTNNA3, LTBP1, PARD3, EDNRB, NFKB1, IFNA5, CDH2, IBSP, NPR1,
RHOA, BAX, EEA1, CDK4, VPS37A, CSF2RB, MSH6, ATP6V0C, ITGA3, CASP8, DRD1, RPS6KA3, MAP3K13, DUSP4, MYH10, CHMP2B, HSP90AA4P, MYH15, ADCY3, NPC1, CHMP4B, NAGPA, ERBB4, PLCB2, TRAF4,
MYLK2, SDC2, PLXNB1, PLCB4, CD27, ARHGEF2, PTK2B, CHP2, SUMF1, CREB3L2, HDAC1, ITGA9, HRAS, TRAF2, RPS6KA4, GJA1, MAP3K3, GYPE, ROBO2, AP1G1, CCL5, PLXNB2, RPS6KB1, SFRP2, RAB31,
IGSF5, RXRB, CCL3, ATP6V0A2, MYH2, E2F1, RELA, NEDD4, IFNA2, CUL2, NAGA, SLC17A5, FZR1, ARAP2, FZD6, TJP1, ITGAD, PRKAA2, ADH4, NOX1, ACTG1, ADH5, TFDP1, EPHA4, IL17A,
ADCY8, JUND, ABCA2, IQSEC3, HSP90B1, STAMBP, EREG, NCF2, ITGA6, PFKL, SMAP1, MYL9, GNAS, IFNGR2, ITGB5, RASA2, ZFYVE16, AR, BMPR2, MAP2K7, ID2, MYH14, TUBB3, ITGB3, LAPTM5,
APC2, MYO10, RAB11FIP4, CHRM3, GAS1, MAP2K4, RAB11FIP5, MAPK3, CACNA1I, RPS6KA5, FGF4, DNASE2B, MAP4K1, PPP1R12A, SV2A, TNFSF12, DVL1, DNTT, CD37, HGS, ARPC3, PPP2R1A, PSAP, RXRG, BCL2,
NEU1, SFRP1, EDA2R, ACTC1, CLTA, GPI, ARRB2, SPDYA, FGF17, WNT11, CHST13, ACTN4, FLNB, GRM1, RPS6KA1, NOS3, SEMA6C, GNAO1, CXCR1, RAB23, FSHB, VAV2, ESAM, FER, DCN,
CSF1, TNXB, TNFSF13, SPP1, FGF9, MYL2, HDAC2, CD68, ABI2, IQGAP1, NUCLEOLIN, THBS3, CHST7, ARFGAP2, CAMK2B, PPP2R5B, SLC8A1, PLCB1, FCGR2C, CCL1, LAMA1, RBL1, PLA2G4F, GSN, ALDH3B1,
BMP2, SEMA4F, GSK3B, CNTN2, LDHB, SNAI1, OSM, ARAF, IFNGR1, LDHAL6B, IL21R, FOSL1, NLGN4Y, GP1BA, PIK3R5, AMH, G6PC1, NRG4, SHC2, NECTIN2, STK4, AVPR1A, RAB11FIP3, MPL, VHL,
FASLG, TJP2, ABLIM1, HTR2C, DUSP7, CLDN4, CALML5, RUVBL1, NTRK1, PRKCE, ENAH, WNT3A, MS4A1, OCLN, LDLRAP1, MAN2B1, ITK, CCR4, MYH8, PGM1, CLDN10, PAK3, MPZ, AP1B1, PLXNB3,
PIP5K1C, NTNG1, COL4A6, SMAD3, CYBA, CFL2, SHC3, TNFRSF17, VPS45, PIAS1, LAMP3, CREBBP, CACNG8, CSNK1E, B4GALT7, CLDN7, NOG, DSE, PIAS4, SLIT2, FOXO1, IL4, DAPK1, NKD1, TLR2,
ITGAE, ITPR3, IL5RA, DLAT, IL10, PRKACB, CLN3, PFN1, IL17B, GP5, GJD2, PGAM2, ITCH, ARHGEF11, GRK4, TNFSF14, SIGLEC1, PARVG, GH1, ACSS1, PVR, CLDN3, LRP6, LY96, TNFRSF9,
ITGB7, CGB8, FCGR2B, TLN2, CD86, VANGL2, KRAS, ADRA1D, ITGB2, INSR, TAOK3, MAPK11, RAPGEF1, ARHGEF4, WNT10A, SPI1, IL12RB1, CLN5, USP8, AKT1, SDC1, CGB5, CLTC, PGK2, IL24,
PARVA, NFKBIB, KLK1, RAC3, DOCK2, HCLS1, GIT2, EPN2, CSNK1G3, MSN, MMP1, SHH, VAPA, ITPR1, SMURF2, DUSP16, CACNG5, MAPK10, CLDN5, IL22, DUSP2, IL5, ADRA1B, RAB13, MYH9,
TGFBR1, PLCG2, CRB3, TPO, KITLG, IL9R, AP4B1, GNAI2, BMPR1A, FES, ACAP3, LAMA4, SH3GL2, ITGA2, EIF4EBP1, FGF2, CTSW, GALC, ADCY4, EFNA3, GP9, SH3GL1, CLTB, LRP2, MAGI2,
GALNS, ATF2, CBL, PLN, BDNF, ATF4, SEMA6B, DAAM1, BDKRB1, TUBB2A, EPN3, RND1, PLA2G12A, ARFGAP1, GNA13, IDUA, MAP4K2, SMAD5, ERBB3, BMP8B, EFNA5, TUBB, CRKL, FZD5, PARD6G,
JAK2, IFNA1, VTN, IKBKG, COMP, ARPC4, DPYSL2, FGF12, MAP3K4, EIF4G2, CSHL1, TMSB4X, CTNNB1, CREB1, CGN, IL2RB, LAMC1, ARHGEF6, CHMP3, CHRM1, MAP2K2, GRK3, PKM, IL18RAP, PIK3R3,
PTPRM, GUSB, COL1A1, TNFRSF13C, PPBP, ALDH3B2, SPTAN1, SEMA3A, INHBB, ITGA8, CGB1, TXK, CDH4, SGCD, FUCA1, CHRM5, MPDZ, CCL15, PLA2G12B, PKLR, PAK4, NKX3-1, PAX8, CHMP1B, DKK4,
PRKAG3, PSD3, NFAT5, CHSY3, SHC4, IL22RA2, CX3CL1, MDM2, ALDOA, MECOM, SELP, GM2A, NGF, ALCAM, HSP90AB1, VPS28, SMAD7, CHST15, PIK3CD, PDPK1, MMP14, RAB3B, RAB4A, ASAP3, PLXNA1,
IFNL3, GRK6, ALDH1B1, TGFBR2, BTK, PLCB3, ZYX, ARHGEF7, CHRD, TNFRSF8, PLXNC1, RASGRP2, ARHGEF1, HTR2B, IL6ST, GHR, DLD, STK36, EPHA8, SEMA3F, ANAPC4, CCL13, TNFRSF13B, PDHA1, VTA1,
BAD, PRKAB2, CSNK2B, RAMP1, RB1, TTN, PPP2R5A, PPP2R2D, THBS4, BCAR1, ROBO1, RUFY1, IL20RB, ATP6V1H, SORBS1, MAG, SSX2IP, PLA2G2C, ITGAV, CR1L, LAPTM4B, EPHA1, EGLN1, TNNT2, ADCY6,
MYL6, CGB7, GH2, NOS2, CNTNAP2, EDN1, CREB3L1, GRK1, XIAP, LHB, PTPRF, ITGA10, ANPEP, E2F3, UNC5A, CLDN15, TBL1X, SRGAP3, ITGA5, AFDN, NPR2, IQGAP2, PGAM4, MAPKAPK3, TRAF3,
GNRHR, XCR1, TUBA8, PRF1, BTRC, RAB11FIP2, ID4, CCND1, COL2A1, LYN, IL17RB, MAPK13, COL6A1, SSH1, CHST11, GAB4, TNFRSF18, SMAP2, INHBC, RAB5B, CXCL1, IL20, RASA1, LTA, CLDN19,
ASAH1, RALB, ICOS, SLC9A1, NLGN1, CSF2RA, CTSL, TPTEP2-CSNK1E, DAXX, PSEN1, MAPT, BUB1B-PAK6, MAPK8IP1, HGSNAT, BRAF, LAMP2, FGF8, SELL, DVL2, RUNX1T1, AP3D1, CTSC, JMJD7-PLA2G4B, ICOSLG, FRAT2,
EXOC3, HLA-DRB5, FGFR4, CSNK1A1, AP4M1, CLDN14, HK2, DNM2, CACNA1H, CDC25C, PTCH2, MAPK8IP3, CLCF1, ACTN1, JUP, COL6A3, CTSH, DVL3, EPB41L2, SELE, IL13RA1, JAM3, EGLN3, ANAPC5, SEMA4C,
SCIN, NGEF, CDKN2A, PLA2G4A, CCL28, COL3A1, TNFSF10, PTGIR, ADCY7, IL7R, PRKAB1, ADH1A, EGF, GLI3, SSH2, CHAD, XYLT2, CACNA1E, FGF23, TPM2, CD5, CD55, PSD2, RAMP2, ARF6,
LEFTY2, PIKFYVE, NFATC3, BPGM, CRK, AMPH, FGF11, TNFRSF4, CACNG6, CGA, LAPTM4A, CCL26, TPM3, NLGN2, CCL18, VWF, CALM1, TUBAL3, CR1, PARD6B, DUSP9, PPP2CB, CGB2, GUCY1B1, MYL11,
CD40, RHOD, AMHR2, FGF5, CHMP4C, RELT, C3, PPT2, LAMB1, NTF4, CD14, INS, FGFR3, TNFRSF10B, LIFR, CAMK2A, VPS36, PTPRB, LAMB3, ENO1, CAMK2D, RNF41, ADRA1A, CD2, TUBA3D,
RAP1B, THBS2, TUBB6, PFN3, PDHB, MAPK12, PDCD1, SEMA5A, IL3RA, ITGAX, CHST12, NKD2, IL1RAP, PLPP3, BTC, IDS, MAGI1, WNT6, TFG, CACNA2D4, PLA2G15, FAS, ALDH3A1, PLXNA2, CCL11,
EPB41L3, IL6R, ID1, CD22, EFNA1, CASP3, PLA2G2A, LPAR1, MYD88, HBEGF, CTSE, CXCL16, EDA, CNTFR, PSD, IRAK1, TUBB4B, RAB5A, ADRB2, RAMP3, EPHA2, PRICKLE1, AP3B2, WASF2, PCK1,
CD8B2, NRG2, APPL1, CD40LG, MYH3, MPZL1, CD9, ARPC1B, CREB3, PRKCI, TIAM1, PITX2, ARPC1A, IL1R1, VAV3, ITGB4, MMP7, THPO, COL5A1, WASF3, HEXB, BRCA2, BUB1, SRGAP2, HLA-DQB1,
LAMA2, BMP7, PPP2R1B, NCK1, SEMA6A, TNFRSF10A, NTN1, WNT8A, TBL1XR1, SSH3, MFSD8, PTCH1, TSLP, ITGAL, RAF1, FCER1G, PTPRR, MLH1, IL19, CXCL6, PARD6A, XCL1, FGF13, CCNB2, BMP5,
MTOR, EFNB1, ADH1C, SRF, RABEP1, WNT7A, CNTNAP1, TJAP1, IL2RA, L1CAM, RAB22A, PGM2, SPHK2, ASH1L, CTBP1, FADD, LAMA3, WNT5B, IFNAR2, PLPP2, BCR, LEFTY1, GYPA, CCR8, DUSP3,
CACNA2D3, MAP3K8, ITGA11, SIPA1, AP4S1, IFNA13, CHMP4BP1, TUBA1A, RPS6KB2, CYFIP1, ETS1, ELOB, CLDN8, UNC5D, NLK, RAB5C, FBP2, ITGB6, DOCK1, CCL4L1, CHUK, TNR, PECAM1, IFNK, SH3KBP1,
FGF10, PPT1, CSNK2A1, RPS6KA6, IFNA17, IQSEC2, RELB, CACNA1B, CXCL12, AP3M1, PIK3CG, PXN, IL22RA1, SMPD1, EIF4G1, PFKM, SDC3, PTK2, AP2M1, IFNLR1, CXCR2, NECTIN4, EHD2, LAMB2, TNFSF13B,
DCC, CACNA1D, EFNB2, HLA-DRB3, CREB3L3, CD34, PML, PSAPL1, SMURF1, RELN, TNFRSF11B, PTPN6, SMAD6, CTF1, CLDN17, MAPK7, CD3D, DUSP8, CCL25, CRLF2, GRK5, IL25, FZD2, IL2, PAK5,
RPS6KA2, EHD4, NRXN2, JUN, HSPG2, ABL2, CCNA2, SH3GLB2, ALDH9A1, CXCL13, ACE, FGF22, IL15, ACAP1, RASGRF2, NCF4, ENO2, UST, IFNA21, RASSF5, WNT7B, RAPGEF3, CHRM4, SEMA4B, IFNL2,
CCNE2, IL18, YWHAQ, GUCY1A1, RASGRP1, RUNX1, FLT3, AP1M1, ACVR1B, CLDN16, SEMA3B, PIK3CB, PRKACA, PIAS2, DUSP10, APAF1, FCGR3A, PAK2, PRKCG, HSPB1, RET, NTN3, F2, TGFB1, AMOTL1,
IFNA16, PLA2G3, LTB, PDCD1LG2, HK1, LEF1, ADRB1, FZD4, INSRR, CACNA1S, CACNA1C, PDE3B, DUSP1, HLA-DRB4, PTPN11, AP2S1, STAT5A, DES, AP3M2, PPP2R5D, LEPR, TYR, PTPN1, MAP3K14, PF4,
MAP3K7, CCL21, ARSB, CCND3, CCL4L2, CDK1, NCF1B, VCL, NTN4, LCP2, LMO7, MAP3K6, ABCB9, FOS, DSP, HLA-DMB, VEGFA, CCR7, CACNB2, HLA-DOB, TCF7L2, AP3B1, AGTR1, EPO, CD164,
UNC5C, CDK2, PTPN5, CD226, TNC, CHST14, NECTIN1, RYR2, CGB3, FCGR3B, CTBP2, AP3S2, SV2C, IRAG1, EPS15, VANGL1, CDC25B, CCL24, G6PC2, CSH1, NTRK2, IL1R2, IL11RA, PLXNA3, YWHAZ,
TUBB1, SRGAP1, EFNA4, STMN1, MSH3, TNN, EHD1, KRT18, PGF, ROCK1, CTSZ, PDGFA, CTNNA2, IFNA7, FCER2, PPP2R5E, FGF1, LAT, M6PR, ACVR2B, RBL2, AP3S1, DIAPH3, MYH6, IL21,
IL2RG, CCR2, CTSK, PRKCH, MMP9, DHH, MYL12B, RALGDS, PLPP1, MYL3, PLA2G2F, DCT, CALML3, LRRC4C, SEMA3D, PLK1, GDF5, SYK, TAB2, DNM3, CCND2, PCK2, TPM4, DAG1, GLG1,
NEGR1, SRD5A2, IL1B, TNFSF18, SGSH, MYL12A, IL18R1, AP2A1, E2F2, MS4A2, EPHB6, TLR5, CLDN11, RRAS, COL11A2, PDGFRB, CXCL9, NEO1, ADCY1, NCAM1, INHBE, NFASC, HSPA8, GCK, GLI1,
PPP3CC, PRKAA1, RGS3, CXADR, INPP5D, EPHA5, MAPK1, MAP4K4, SEMA3E, NLGN3, NRAS, PPM1B, CTNNA1, AGAP2, EDAR, PPM1A, POMC, HSPA1B, CD47, PPP1CC, HSPA1L, DUSP14, CXCL3, THY1, HGF,
PFN4, TUBA3C, ACP1, CDK5, VASP, NFATC4, ATP6V0D1, CD63, NFATC1, BMP4, ITPR2, CTSD, FLNA, KDR, GNRH1, SV2B, ABL1, GDF6, PSD4, GAB1, FGF3, AXIN2, ELK4, MMP2, CDH5,
ARPC2, PRLR, IL13, GYPB, ACTN3, NRCAM, TSG101, ROCK2, CTNNBIP1, TNF, PLA2G2E, SLC11A2, WNT3, ADCY5, ROBO3, FZD10, GLI2, WASF1, PLA2G10, FGD1, IL1A, TPM1, RASGRP4, CAV2, EPHB3,
PPP2R2B, HYAL1, TUBB4A, MET, AP1S2, ACP2, CD3E, HSP90AB3P, FGF6, NAGLU, PKMYT1, CBLC, TNFRSF21, MYL10, MYH13, MAGI3, PPP2R2C, DDIT3, SEMA4G, EPHA6, IKBKB, KCNMB2, CD99, CASP9, B3GAT3,
EPN1, PRKAG2, SLIT1, PGK1, CXCL11, RAB11A, GNA12, ATP6V0A4, CCL3L3, ALDOC, SEMA4D, CACNB4, CCR5, CACYBP, DMD, HLA-DMA, PRKG2, SOX17, EIF4G3, SMAD9, FLT4, IQGAP3, RASGRF1, GSTP1, ALDOB,
PDCD6IP, CADM1, ACVR2A, TRAF6, ALDH3A2, RBSN, CXCR6, LIMK1, ELOC, PLA2G5, EZR, RAB11B, TCIRG1, SGCB, IL12A, CLDN23, SFRP5, ELK1, CXXC4, CYBB, IFNA14, CHMP5, WNT1, SEMA3C, CALM3,
ANAPC10, CTSG, HSPA2, ABLIM2, PLD1, PATJ, ARSG, GP6, ENTPD4, CSF3, ATP6V0B, CACNG4, CSNK1G2, E2F4, CFL1, WIF1, MKNK2, COL4A4, MADCAM1, CAPN2, CCL7, MAPK8IP2, PPP1R14A, CACNA2D2, FGFR1,
DVL1P1, GRK2, CTSB, CHD8, PIK3R2, CCL27, GADD45A, CD4, HSP90AA1, ARNT, NECTIN3, CDH15, SNF8, WNT9B, ILK, AGRN, GDF7, PTPRJ, PRKX, DUSP5, GNA11, THBS1, MAD2L1, VEGFD, CCL3L1,
CHRM2, PLA2G6, CACNG7, TNFRSF25, RASGRP3, FRAT1, TUBB2B, TNFSF8, ARAP3, SPN, PLD2, MC1R, LAMA5, CDC16, ACTN2, FYN, CSNK1D, IGF2R, MAP2K5, PPP3R1, FGF16, HK3, CXCR3, EGLN2, MAP3K1,
TNFRSF19, ASIP, RAC2, RARB, COL6A6, ADH7, CXCR5, TNFRSF11A, SLC11A1, ECSIT, CDH3, HCK, SNAI2, TNFSF12-TNFSF13, SGCG, CSNK2A2, CER1, AREG, NCK2, MANBA, ARFGAP3, LRP5, PRKCA, CDC23, KCNMB4,
HLA-DRA, PARVB, CLDN22, GNPTG, FLT3LG, NCAM2, ALDH1A3, FGD3, LLGL1, NOX3, FCER1A, MAPKAPK5
